# ccAR

Organism: Caenorhabditis elegans
Source: WormBase anatomy annotations

Embryonic coelomocytes

Genes expressed here: enriched, WBPaper00061651 (165):
aakg-5, aexr-2, aldo-2, aman-1, amn-1, ant-1.1, asns-2, atf-4, atp-1, B0393.9, C06A12.3, C07G3.10, C14E2.12, C18A11.1, C25H3.10, C29E4.10, C41G11.1, C55A1.6, C55A6.7, ccg-1, ceh-34, chc-1, clec-145, clec-178, cof-2,
cogc-6, cope-1, cpi-1, cpi-2, crt-1, cubn-1, cup-4, cyp-33C8, dab-1, dap-1, decr-1.1, dig-1, dylt-1, E01G4.3, E02H4.4, eef-1A.1, eef-1B.1, eef-1G, eef-2, enpl-1, erd-2.1, F01G12.18, F07H5.3, F08B12.4, F16B12.1,
F18A11.3, F18C5.10, F19B10.13, F19C6.4, F26B1.1, F28F5.4, F32B5.6, F32D8.14, F32E10.8, F35C12.3, F35E12.10, F38B2.3, F41G4.8, F47B8.8, F56C4.4, F58A3.4, F58B4.6, far-1, far-2, galt-1, gst-24, gst-5, gst-7, H01M10.1, hex-1,
hmg-1.2, hot-5, icl-1, idpa-2, iff-2, inos-1, K02E7.11, K07E3.4, K07F5.15, K08D8.6, kbrl-1, lbp-1, lbp-2, lgc-23, lgc-24, lgc-25, lgc-26, lgc-28, lmp-1, M106.8, mfsd-12, mig-6, mps-2, nbet-1, ND1,
ndk-1, nrfl-1, nurf-1, ola-1, pab-1, pals-34, pck-2, pdi-2, pdi-6, pgph-3, pyk-2, R05G6.10, R06C1.4, rab-5, rpl-12, rpl-17, rpl-23A.1, rpl-27, rpl-7A, rplp-1, rps-16, sec-61.A, sec-62, spcs-1, spcs-3,
spe-48, spi-4, spp-15, srw-12, sym-2, syx-6, T04B8.5, T05E11.9, T19C3.5, T20F10.2, T20F7.5, tag-273, tap-1, tct-1, tmem-258, ttr-1, ttr-18, ttx-7, unc-122, unc-83, W05B10.6, W05H9.3, wdr-37, wrk-1, Y116A8C.3,
Y39B6A.5, Y40A1A.6, Y41E3.8, Y51H7BR.4, Y54F10BM.12, Y61A9LA.7, Y69H2.3, Y73F4A.1, ZC116.1, ZC513.7, ZK380.6, ZK593.3, ZK686.3, ZK84.2, ZK856.5

Identifier: WBbt:0004560
Parent terms: is a coelomocyte
